Organism: Homo sapiens
Source: Human Phenotype Ontology gene annotations

Genes with this phenotype in their diseases (3):
- UBA1 (ubiquitin like modifier activating enzyme 1): VEXAS syndrome (OMIM:301054)
- POMP (proteasome maturation protein): proteasome-associated autoinflammatory syndrome 2 (OMIM:618048, 2/2)
- DOCK11 (dedicator of cytokinesis 11): autoinflammatory disease, multisystem, with immune dysregulation, X-linked (OMIM:301109, 1/7)

Further genes annotated to more specific terms (3):
LDHA MEFV PTPN6

Phenotype: Neutrophilic infiltration of the skin
A predominantly neutrophilic infiltrate of the dermis and or epidermis (i.e., a large number of neutrophils inferred to have migrated into the skin).
Identifier: HP:0031234
Parent terms: is a Inflammatory abnormality of the skin
Child terms with annotated genes: Predominantly dermal neutrophilic infiltrate (3)
